Gene list: regulation of Rac protein signal transduction
Species: Homo sapiens
Database: Harmonizome dataset GO Biological Process Annotations 2023
Description: Any process that modulates the frequency, rate or extent of Rac protein signal transduction. (Gene Ontology, GO_0035020)
Link: http://amigo.geneontology.org/amigo/term/GO_0035020
Set type: biological process
Association: gene-biological process associations from curated gene annotations
Measurement: association by literature curation

Genes (16):
ALS2, ARF6, ARHGAP17, ARHGAP24, ARHGAP44, AUTS2, CADM4, GABARAP, KBTBD6, KBTBD7, OGT, PIK3CB, PIK3CG, RASGRF1, SH3BP1, STMN3
